CTCF (CCCTC-binding factor) (part 15 of 18)
Homo sapiens, GTRD 20.06

Method: at least one ChIP-seq meta-cluster of the factor in the promoter, -1000 to +100 bp from the transcription start site

Bound genes, continued:
PCGF5, PCGF6, PCHILR, PCID2, PCIF1, PCK1, PCK2, PCLAF, PCLO, PCM1, PCMT1, PCMTD1, PCMTD2, PCNA, PCNAP4, PCNP, PCNPP2, PCNT, PCNX1, PCNX2, PCNX3, PCNX4, PCNX4-DT, PCOLCE, PCOLCE-AS1,
PCOLCE2, PCOTH, PCP2, PCP4, PCP4L1, PCSK1, PCSK1N, PCSK2, PCSK4, PCSK5, PCSK6, PCSK6-AS1, PCSK7, PCSK9, PCTP, PCYOX1, PCYOX1L, PCYT1A, PCYT1B, PCYT1B-AS1, PCYT2, PDAP1, PDC, PDC-AS1, PDCD1,
PDCD10, PDCD11, PDCD2, PDCD2L, PDCD4, PDCD5, PDCD6, PDCD6IP, PDCD6IP-DT, PDCD6IPP2, PDCD7, PDCL, PDCL2, PDCL2P1, PDCL2P2, PDCL3, PDCL3P6, PDE11A, PDE11A-AS1, PDE1A, PDE1B, PDE1C, PDE2A, PDE2A-AS1, PDE3A,
PDE3B, PDE4A, PDE4B, PDE4B-AS1, PDE4C, PDE4D, PDE4D-AS1, PDE4DIP, PDE4DIPP6, PDE5A, PDE6A, PDE6B, PDE6C, PDE6D, PDE6G, PDE7A, PDE7B, PDE7B-AS1, PDE8A, PDE8B, PDE9A, PDF, PDGFA, PDGFA-DT, PDGFB,
PDGFC, PDGFD, PDGFRA, PDGFRB, PDGFRL, PDHA1, PDHA2, PDHB, PDHX, PDIA2, PDIA3, PDIA4, PDIA5, PDIA6, PDIK1L, PDILT, PDK1, PDK2, PDK3, PDK4, PDLIM1, PDLIM1P4, PDLIM2, PDLIM3, PDLIM4,
PDLIM5, PDLIM7, PDP1, PDP2, PDPK1, PDPK2P, PDPN, PDPR, PDPR2P, PDRG1, PDS5A, PDS5B, PDSS1, PDSS2, PDXDC1, PDXDC2P, PDXDC2P-NPIPB14P, PDXK, PDXP, PDXP-DT, PDYN, PDYN-AS1, PDZD11, PDZD2, PDZD4,
PDZD7, PDZD8, PDZD9, PDZK1, PDZK1IP1, PDZK1P1, PDZPH1P, PDZRN3, PDZRN3-AS1, PDZRN4, PEA15, PEA15-AS1, PEAK1, PEAK3, PEAR1, PEBP1, PEBP4, PEBP4-AS1, PECAM1, PECR, PEDS1, PEDS1-UBE2V1, PEF1, PEG10, PEG13,
PEG3, PELATON, PELI1, PELI2, PELI3, PELO, PELO-AS1, PELP1, PELP1-DT, PEMT, PENK, PENK-AS1, PEPD, PER1, PER2, PER3, PERM1, PERP, PES1, PES1P1, PET100, PET117, PEX1, PEX10, PEX11A,
PEX11B, PEX11G, PEX12, PEX13, PEX14, PEX16, PEX19, PEX2, PEX26, PEX3, PEX39, PEX5, PEX5L, PEX6, PEX7, PF4, PF4V1, PFAS, PFDN1, PFDN2, PFDN4, PFDN4P1, PFDN4P3, PFDN5, PFDN6,
PFKFB1, PFKFB2, PFKFB3, PFKFB3-AS1, PFKFB4, PFKL, PFKM, PFKP, PFKP-DT, PFN1, PFN2, PFN3, PFN4, PFN5P, PFPLP, PGA3, PGA5, PGAM1, PGAM1P1, PGAM1P11, PGAM1P3, PGAM1P5, PGAM1P6, PGAM2, PGAM5,
PGAP1, PGAP2, PGAP3, PGAP4, PGAP6, PGBD1, PGBD2, PGBD3P2, PGBD3P4, PGBD4, PGBD4P4, PGBD5, PGBDF, PGC, PGCKA1, PGD, PGF, PGGHG, PGGT1B, PGK1, PGK2, PGLS, PGLS-DT, PGLYRP1, PGLYRP2,
PGLYRP3, PGLYRP4, PGM1, PGM2, PGM2L1, PGM3, PGM5, PGM5P2, PGM5P3-AS1, PGP, PGPEP1, PGPEP1L, PGR, PGRMC1, PGRMC2, PGS1, PHACTR1, PHACTR2, PHACTR2P1, PHACTR3, PHACTR3-AS1, PHACTR4, PHAF1, PHAX, PHB1,
PHB1P14, PHB1P4, PHB1P9, PHB2, PHC1, PHC2, PHC3, PHETA1, PHETA2, PHEX-AS1, PHF1, PHF10, PHF11, PHF12, PHF13, PHF14, PHF19, PHF2, PHF20, PHF20L1, PHF21A, PHF21B, PHF23, PHF24, PHF3,
PHF5A, PHF6, PHF7, PHF8, PHGDH, PHIP, PHKA1, PHKA2, PHKB, PHKBP1, PHKG1, PHKG1P1, PHKG1P3, PHKG2, PHLDA1, PHLDA1-AS1, PHLDA2, PHLDA3, PHLDB1, PHLDB2, PHLDB3, PHLPP1, PHLPP2, PHOSPHO1, PHOSPHO2,
PHOX2A, PHOX2B, PHOX2B-AS1, PHPT1, PHRF1, PHTF1, PHTF2, PHYH, PHYHD1, PHYHIP, PHYHIPL, PHYKPL, PI16, PI3, PI4K2A, PI4K2B, PI4KA, PI4KB, PIANP, PIAS1, PIAS2, PIAS3, PIAS4, PIBF1, PICALM,
PICART1, PICK1, PICSAR, PID1, PIDD1, PIERCE1, PIERCE2, PIEZO1, PIEZO1-AS1, PIEZO1P1, PIEZO2, PIF1, PIGA, PIGB, PIGBOS1, PIGC, PIGF, PIGG, PIGH, PIGK, PIGL, PIGM, PIGN, PIGO, PIGO-AS1,
PIGP, PIGQ, PIGQP1, PIGR, PIGS, PIGT, PIGU, PIGUP1, PIGV, PIGW, PIGX, PIGY, PIGZ, PIH1D1, PIH1D2, PIK3AP1, PIK3C2A, PIK3C2B, PIK3C2G, PIK3C3, PIK3CA, PIK3CA-DT, PIK3CB, PIK3CD, PIK3CD-AS1,
PIK3CD-AS2, PIK3CG, PIK3IP1, PIK3R1, PIK3R2, PIK3R3, PIK3R4, PIK3R5, PIK3R5-DT, PIK3R6, PIKFYVE, PILRA, PILRB, PIM1, PIM2, PIM3, PIMREG, PIN1, PIN1-DT, PIN4, PINK1, PINK1-AS, PINLYP, PINX1, PIP,
PIP4K2A, PIP4K2B, PIP4K2C, PIP4P1, PIP4P2, PIP5K1A, PIP5K1B, PIP5K1C, PIP5KL1, PIPOX, PIPSL, PIR, PIRAT1, PIRT, PISD, PISRT1, PITHD1, PITPNA, PITPNA-AS1, PITPNB, PITPNC1, PITPNM1, PITPNM2, PITPNM2-AS1, PITPNM3,
PITRM1, PITRM1-AS1, PITX1, PITX1-AS1, PITX2, PITX3, PIWIL1, PIWIL2, PIWIL3, PIWIL4, PIWIL4-AS1, PJA1, PJA2, PJVK, PKD1, PKD1-AS1, PKD1L1, PKD1L1-AS1, PKD1L2, PKD1P2, PKD1P5, PKD1P6, PKD2, PKD2L1, PKD2L2,
PKDCC, PKDREJ, PKHD1, PKHD1L1, PKIA, PKIA-AS1, PKIB, PKIG, PKLR, PKM, PKMP3, PKMYT1, PKN1, PKN2, PKN2-AS1, PKN3, PKNOX1, PKNOX2, PKNOX2-AS1, PKNOX2-DT, PKP1, PKP2, PKP3, PKP4, PKP4-AS1,
PLA1A, PLA2G10IP, PLA2G10P1, PLA2G12A, PLA2G12B, PLA2G15, PLA2G1B, PLA2G2A, PLA2G2C, PLA2G2D, PLA2G2E, PLA2G2F, PLA2G3, PLA2G4A, PLA2G4B, PLA2G4C, PLA2G4C-AS1, PLA2G4D, PLA2G4E, PLA2G4E-AS1, PLA2G4F, PLA2G5, PLA2G6, PLA2G7, PLA2R1,
PLAA, PLAAT1, PLAAT3, PLAAT4, PLAAT5, PLAC1, PLAC8, PLAC8L1, PLAC9, PLAC9P1, PLAG1, PLAG1P1, PLAGL1, PLAGL2, PLAT, PLAU, PLAUR, PLB1, PLBD1, PLBD1-AS1, PLBD1-AS2, PLBD2, PLCB2, PLCB3, PLCB4,
PLCD1, PLCD3, PLCD4, PLCE1, PLCE1-AS2, PLCG1, PLCG1-AS1, PLCH1, PLCH1-AS1, PLCH2, PLCL1, PLCL2, PLCXD1, PLCXD2, PLCXD3, PLCZ1, PLD1, PLD2, PLD3, PLD4, PLD5, PLD6, PLEC, PLEK, PLEK2,
PLEKHA1, PLEKHA2, PLEKHA3, PLEKHA4, PLEKHA5, PLEKHA6, PLEKHA7, PLEKHA8, PLEKHA8P1, PLEKHB1, PLEKHB2, PLEKHB2P1, PLEKHD1, PLEKHF1, PLEKHF2, PLEKHG1, PLEKHG2, PLEKHG3, PLEKHG4, PLEKHG4B, PLEKHG5, PLEKHG6, PLEKHG7, PLEKHH1, PLEKHH2,
PLEKHH3, PLEKHJ1, PLEKHM1, PLEKHM1P1, PLEKHM2, PLEKHM3, PLEKHN1, PLEKHO1, PLEKHO2, PLEKHS1, PLG, PLGRKT, PLIN1, PLIN2, PLIN3, PLIN4, PLIN5, PLK1, PLK2, PLK3, PLK4, PLK5, PLLP, PLOD1, PLOD2,
PLOD3, PLP1, PLP2, PLPBP, PLPP1, PLPP2, PLPP3, PLPP4, PLPP5, PLPP6, PLPP7, PLPPR1, PLPPR2, PLPPR3, PLPPR4, PLPPR5, PLPPR5-AS1, PLRG1, PLS1, PLS1P1, PLS3, PLSCR1, PLSCR2, PLSCR3, PLSCR4,
PLSCR4P1, PLSCR5-AS1, PLTP, PLVAP, PLXDC1, PLXDC2, PLXNA1, PLXNA2, PLXNA3, PLXNA4, PLXNB1, PLXNB2, PLXNB3, PLXNC1, PLXNC1-AS1, PLXND1, PM20D1, PM20D2, PMAIP1, PMCH, PMEL, PMEPA1, PMF1, PMF1-BGLAP, PMFBP1,
PML, PMM1, PMP2, PMP22, PMPCA, PMPCB, PMS1, PMS2, PMS2CL, PMS2P1, PMS2P3, PMS2P4, PMS2P7, PMVK, PNCK, PNISR, PNKD, PNKP, PNLDC1, PNLIPRP1, PNLIPRP2, PNMA1, PNMA2, PNMA3, PNMA5,
PNMA6E, PNMA6F, PNMA8A, PNMA8B, PNMA8C, PNMT, PNN, PNN-AS1, PNO1, PNOC, PNP, PNPLA1, PNPLA2, PNPLA3, PNPLA4, PNPLA5, PNPLA6, PNPLA7, PNPLA8, PNPO, PNPT1, PNRC1, PNRC1-DT, PNRC2, POC1A,
POC1B-GALNT4, POC5, PODN, PODNL1, PODXL, PODXL2, POF1B, POFUT1, POFUT2, POFUT3, POFUT4, POGK, POGLUT1, POGLUT2, POGLUT3, POGZ, POLA1, POLA2, POLB, POLD1, POLD2, POLD3, POLD4, POLDIP2, POLDIP3,
POLE, POLE2, POLE3, POLE4, POLG, POLG-DT, POLG2, POLH, POLI, POLK, POLL, POLM, POLN, POLQ, POLR1A, POLR1B, POLR1C, POLR1E, POLR1F, POLR1G, POLR1H, POLR1HASP, POLR2B, POLR2C, POLR2D,
POLR2DP2, POLR2E, POLR2F, POLR2F-AS1, POLR2G, POLR2H, POLR2I, POLR2J, POLR2J2, POLR2J2-UPK3BL1, POLR2J3-UPK3BL2, POLR2J4, POLR2K, POLR2L, POLR2LP1, POLR2M, POLR3A, POLR3B, POLR3C, POLR3D, POLR3DP1, POLR3E, POLR3F, POLR3G, POLR3GL,
POLR3H, POLR3K, POLRMT, POM121, POM121C, POM121L12, POM121L13P, POM121L2, POMC, POMGNT1, POMGNT2, POMK, POMP, POMT1, POMT2, POMZP3, PON1, PON2, PON3, POP1, POP4, POP5, POP7, POPDC1, POPDC1-AS1,
POPDC2, POPDC3, POR, PORCN, PORCN-DT, POSTN, POT1, POTEA, POTEC, POTEF, POTEH, POU1F1, POU2AF1, POU2AF2, POU2AF3, POU2F1, POU2F2, POU2F3, POU2F3-AS1, POU3F1, POU3F2, POU3F3, POU4F1, POU4F3, POU5F1,
POU5F1B, POU5F1P3, POU5F1P4, POU5F1P6, POU5F2, POU6F1, POU6F2, POU6F2-AS1, PP12613, PPA1, PPA2, PPAN, PPAN-P2RY11, PPARA, PPARD, PPARG, PPARGC1A, PPARGC1B, PPAT, PPATP1, PPBP, PPBPP1, PPBPP2, PPCDC, PPCS,
PPDPF, PPDPFL, PPEF1, PPEF2, PPFIA1, PPFIA2, PPFIA2-AS1, PPFIA2-AS2, PPFIA3, PPFIA4, PPFIBP1, PPFIBP2, PPHLN1, PPIA, PPIAP10, PPIAP28, PPIAP30, PPIAP32, PPIAP36, PPIAP41, PPIAP46, PPIAP49, PPIAP51, PPIAP56, PPIAP58,
PPIAP63, PPIAP64, PPIAP65, PPIAP67, PPIAP68, PPIAP75, PPIAP76, PPIAP83, PPIAP84, PPIAP86, PPIAP93, PPIB, PPIC, PPID, PPIE, PPIEL, PPIF, PPIG, PPIGP1, PPIH, PPIL1, PPIL2, PPIL3, PPIL4, PPIL6,
PPIP5K2, PPL, PPM1A, PPM1B, PPM1D, PPM1E, PPM1F, PPM1G, PPM1H, PPM1J, PPM1K, PPM1K-DT, PPM1L, PPM1M, PPM1N, PPME1, PPOX, PPP1CA, PPP1CB, PPP1CC, PPP1R10, PPP1R10P1, PPP1R11, PPP1R12A, PPP1R12A-AS1,
PPP1R12B, PPP1R12C, PPP1R13B, PPP1R13B-DT, PPP1R13L, PPP1R14A, PPP1R14B, PPP1R14B-AS1, PPP1R14C, PPP1R14D, PPP1R15A, PPP1R15B, PPP1R16A, PPP1R16B, PPP1R17, PPP1R18, PPP1R1A, PPP1R1AP1, PPP1R1B, PPP1R1C, PPP1R2, PPP1R21, PPP1R26, PPP1R26-AS1, PPP1R26P1,
PPP1R27, PPP1R2B, PPP1R35, PPP1R35-AS1, PPP1R36, PPP1R37, PPP1R3A, PPP1R3B, PPP1R3B-AS1, PPP1R3C, PPP1R3D, PPP1R3E, PPP1R3F, PPP1R3G, PPP1R42, PPP1R7, PPP1R8, PPP1R8P1, PPP1R9A, PPP1R9A-AS1, PPP1R9B, PPP2CA, PPP2CB, PPP2R1A, PPP2R1B,
PPP2R2A, PPP2R2B, PPP2R2B-IT1, PPP2R2C, PPP2R2D, PPP2R3A, PPP2R3B, PPP2R3C, PPP2R5A, PPP2R5B, PPP2R5C, PPP2R5CP, PPP2R5D, PPP2R5E, PPP3CA, PPP3CA-DT, PPP3CB, PPP3CB-AS1, PPP3CC, PPP3R1, PPP3R2, PPP4C, PPP4R1, PPP4R2, PPP4R2P3,
PPP4R2P4, PPP4R2P5, PPP4R3A, PPP4R3B, PPP4R3B-DT, PPP4R4, PPP5C, PPP5D1P, PPP6C, PPP6R1, PPP6R2, PPP6R3, PPRC1, PPT1, PPT2, PPT2-EGFL8, PPTC7, PPWD1, PPY, PQBP1, PRAC1, PRAC2, PRADC1, PRADX, PRAF2,
PRAG1, PRAM1, PRAME, PRAME-AS, PRAMEF1, PRAMEF17, PRAMEF18, PRAMEF31P, PRAMENP, PRANCR, PRAP1, PRB2, PRB3, PRB4, PRC1, PRC1-AS1, PRCC, PRCD, PRCP, PRDM1, PRDM10, PRDM10-DT, PRDM11, PRDM12, PRDM13,
PRDM14, PRDM15, PRDM16, PRDM16-DT, PRDM2, PRDM4, PRDM4-AS1, PRDM5, PRDM6, PRDM6-AS1, PRDM7, PRDM8, PRDM8-AS1, PRDM9, PRDX1, PRDX2, PRDX3, PRDX4, PRDX5, PRDX5P1, PRDX6, PRDX6-AS1, PREB, PRECSIT, PRELID1,
PRELID1P7, PRELID2, PRELID3A, PRELID3B, PRELID3BP11, PRELID3BP5, PRELID3BP8, PRELP, PREP, PREP-AS1, PREPL, PREX1, PREX2, PRF1, PRG3, PRH1, PRH1-PRR4, PRICKLE1, PRICKLE2, PRICKLE2-AS1, PRICKLE2-AS3, PRICKLE2-DT, PRICKLE3, PRICKLE4, PRIM1,
PRIM2, PRIMA1, PRIMPOL, PRKAA1, PRKAA2, PRKAB1, PRKAB1-AS1, PRKAB2, PRKACA, PRKACB, PRKACG, PRKAG1, PRKAG2, PRKAG2-AS2, PRKAG3, PRKAR1A, PRKAR1AP1, PRKAR1B, PRKAR1B-AS1, PRKAR1B-AS2, PRKAR2A, PRKAR2A-AS1, PRKAR2B, PRKCA, PRKCB,
PRKCD, PRKCE, PRKCG, PRKCH, PRKCH-AS1, PRKCH-AS2, PRKCI, PRKCQ, PRKCQ-AS1, PRKCSH, PRKCZ, PRKCZ-AS1, PRKCZ-DT, PRKD1, PRKD2, PRKD3, PRKD3-DT, PRKDC, PRKG1, PRKG1-AS1, PRKG2, PRKG2-AS1, PRKN, PRKRA, PRKRIP1,
PRKX, PRKX-AS1, PRKY, PRL, PRLH, PRLHR, PRLR, PRM1, PRM2, PRM3, PRMT1, PRMT2, PRMT2IP, PRMT3, PRMT5, PRMT5-DT, PRMT6, PRMT7, PRMT8, PRMT9, PRNCR1, PRND, PRNP, PRNT, PRO1804,
PROB1, PROC, PROCA1, PROCR, PRODH2, PRODHLP, PROK1, PROK2, PROKR1, PROKR2, PROM1, PROM2, PRORP, PRORSD1P, PROS1, PROSER1, PROSER2, PROSER2-AS1, PROSER3, PROX1, PROX1-AS1, PROX2, PROZ, PRP4K, PRPF18,
PRPF19, PRPF19P1, PRPF3, PRPF31, PRPF38A, PRPF38AP2, PRPF38B, PRPF39, PRPF39-DT, PRPF4, PRPF40A, PRPF40B, PRPF6, PRPF8, PRPH, PRPS1, PRPS1L1, PRPS2, PRPSAP1, PRPSAP2, PRR11, PRR12, PRR13, PRR14, PRR14L,
PRR15, PRR15L, PRR16, PRR18, PRR19, PRR22, PRR23A, PRR23B, PRR23C, PRR23E, PRR25, PRR27, PRR29, PRR29-AS1, PRR3, PRR30, PRR35, PRR36, PRR4, PRR5, PRR5-ARHGAP8, PRR5L, PRR7, PRR9, PRRC1,
PRRC2A, PRRC2B, PRRC2C, PRRG1, PRRG2, PRRG3, PRRG4, PRRT1, PRRT1B, PRRT2, PRRT3, PRRT3-AS1, PRRT4, PRRX1, PRRX2, PRRX2-AS1, PRSS1, PRSS12, PRSS16, PRSS2, PRSS21, PRSS22, PRSS23, PRSS27, PRSS29P,
PRSS3, PRSS30P, PRSS35, PRSS36, PRSS37, PRSS38, PRSS3P1, PRSS3P3, PRSS3P4, PRSS41, PRSS42P, PRSS46P, PRSS47P, PRSS48, PRSS51, PRSS53, PRSS54, PRSS55, PRSS56, PRSS58, PRSS8, PRTFDC1, PRTG, PRTN3, PRUNE1,
PRUNE2, PRX, PRXL2A, PRXL2AP1, PRXL2B, PRXL2C, PSAP, PSAPL1, PSAT1, PSCA, PSD, PSD2, PSD2-AS1, PSD3, PSD3-AS1, PSD4, PSEN1, PSEN2, PSENEN, PSG1, PSG10P, PSG11, PSG2, PSG3, PSG4,
PSG5, PSG6, PSG7, PSG8, PSG9, PSIP1, PSKH1, PSKH2, PSMA1, PSMA2, PSMA2P3, PSMA3, PSMA3-AS1, PSMA4, PSMA5, PSMA6, PSMA6P3, PSMA7, PSMA8, PSMB1, PSMB10, PSMB11, PSMB2, PSMB3, PSMB3P1,
PSMB3P2, PSMB4, PSMB5, PSMB6, PSMB7, PSMB8, PSMB8-AS1, PSMB9, PSMC1, PSMC1P1, PSMC1P10, PSMC1P11, PSMC1P2, PSMC1P7, PSMC1P9, PSMC2, PSMC2P1, PSMC2P2, PSMC3, PSMC3IP, PSMC3P1, PSMC4, PSMC5, PSMC6, PSMD1,
PSMD10, PSMD10P3, PSMD11, PSMD12, PSMD12P1, PSMD13, PSMD14, PSMD14-DT, PSMD2, PSMD2P1, PSMD3, PSMD4, PSMD5, PSMD6, PSMD6-AS1, PSMD6-AS2, PSMD7, PSMD7-DT, PSMD8, PSMD8P1, PSMD9, PSME1, PSME2, PSME2P1, PSME2P3,
PSME2P4, PSME2P5, PSME2P6, PSME3, PSME3IP1, PSME4, PSMF1, PSMG1, PSMG2, PSMG3, PSMG3-AS1, PSMG4, PSORS1C1, PSORS1C2, PSPC1, PSPC1P2, PSPH, PSPN, PSRC1, PSTK, PSTPIP1, PSTPIP2, PTAFR, PTAR1, PTBP1,
PTBP2, PTBP3, PTCD1, PTCD2, PTCD2P1, PTCD2P2, PTCD3, PTCH1, PTCH2, PTCHD1, PTCHD4, PTCRA, PTCSC2, PTDSS1, PTDSS2, PTEN, PTENP1, PTENP1-AS, PTER, PTGDR, PTGDR2, PTGDS, PTGER1, PTGER2, PTGER3,
PTGER4, PTGES, PTGES2, PTGES2-DT, PTGES3, PTGES3L, PTGES3L-AARSD1, PTGES3P4, PTGES3P5, PTGFR, PTGFRN, PTGIR, PTGIS, PTGR1, PTGR2, PTGR3, PTGS1, PTGS2, PTH, PTH1R, PTH2R, PTHLH, PTK2, PTK2B, PTK6,
PTK7, PTMA, PTMAP5, PTMS, PTN, PTOV1, PTOV1-AS1, PTP4A1, PTP4A1P3, PTP4A2, PTP4A3, PTPA, PTPDC1, PTPMT1, PTPN1, PTPN11, PTPN12, PTPN13, PTPN14, PTPN18, PTPN2, PTPN20, PTPN21, PTPN22, PTPN23,
PTPN23-DT, PTPN3, PTPN4, PTPN5, PTPN6, PTPN7, PTPN9, PTPRA, PTPRB, PTPRC, PTPRC-AS1, PTPRCAP, PTPRD, PTPRD-AS1, PTPRD-DT, PTPRE, PTPRF, PTPRG, PTPRG-AS1, PTPRH, PTPRJ, PTPRK, PTPRM, PTPRN, PTPRN2,
PTPRO, PTPRQ, PTPRR, PTPRS, PTPRT, PTPRT-AS1, PTPRT-DT, PTPRU, PTPRVP, PTPRZ1, PTRH1, PTRH2, PTRHD1, PTS, PTTG1, PTTG1IP, PTTG1IP2, PTTG1P2, PTTG2, PTX3, PTX4, PUDP, PUF60, PUM1, PUM2,
PUM3, PURA, PURB, PURG, PURPL, PUS1, PUS10, PUS3, PUS7, PUS7L, PUSL1, PVALB, PVALEF, PVR, PVRIG, PVT1, PWAR1, PWAR5, PWAR6, PWP1, PWP2, PWWP2A, PWWP2B, PWWP3A, PWWP3B,
PXDC1, PXDN, PXDNL, PXK, PXMP2, PXMP4, PXN, PXN-AS1, PXT1, PXYLP1, PYCARD, PYCARD-AS1, PYCR1, PYCR2, PYCR3, PYDC1, PYDC2, PYGB, PYGL, PYGM, PYGO1, PYGO2, PYHIN1, PYM1, PYROXD1,
PYROXD2, PYURF, PYY, PYY2, PZP, QARS1, QDPR, QKI, QNG1, QPCT, QPCTL, QPRT, QRFP, QRFPR, QRICH1, QRICH2, QRSL1, QRSL1P1, QRSL1P3, QSER1, QSOX1, QSOX2, QTGAL, QTMAN, QTMAN-AS1,
QTRT1, QTRT1P1, QTRT2, R3HCC1, R3HCC1L, R3HDM1, R3HDM2, R3HDM2-DT, R3HDM2P2, R3HDM4, R3HDML, R3HDML-AS1, RAB10, RAB11A, RAB11AP1, RAB11B, RAB11B-AS1, RAB11FIP1, RAB11FIP2, RAB11FIP3, RAB11FIP4, RAB11FIP5, RAB12, RAB13, RAB14,
RAB15, RAB17, RAB17-DT, RAB18, RAB19, RAB1A, RAB1B, RAB20, RAB21, RAB22A, RAB23, RAB24, RAB25, RAB26, RAB27A, RAB27B, RAB28, RAB29, RAB2A, RAB2B, RAB30, RAB30-DT, RAB31, RAB32, RAB33A,
RAB33B, RAB33B-AS1, RAB34, RAB35, RAB35-AS1, RAB36, RAB37, RAB38, RAB39A, RAB39B, RAB3A, RAB3B, RAB3C, RAB3D, RAB3GAP1, RAB3GAP2, RAB3IL1, RAB3IP, RAB3IP-DT, RAB40A, RAB40AL, RAB40B, RAB40C, RAB42, RAB43,
RAB44, RAB4A, RAB4A-AS1, RAB4B, RAB5A, RAB5B, RAB5C, RAB5IF, RAB6A, RAB6B, RAB6C, RAB6D, RAB7A, RAB7B, RAB8A, RAB8B, RAB9A, RAB9B, RAB9BP1, RABAC1, RABEP1, RABEP2, RABEPK, RABEPKP1, RABGAP1,
RABGAP1L, RABGAP1L-AS1, RABGAP1L-DT, RABGEF1, RABGEF1P1, RABGEF1P2, RABGGTA, RABGGTB, RABIF, RABL2A, RABL2B, RABL3, RABL6, RAC1, RAC1P7, RAC1P8, RAC1P9, RAC2, RAC3, RACGAP1, RACK1, RACK1P3, RAD1, RAD17, RAD17P1,
RAD18, RAD21, RAD21-AS1, RAD21L1, RAD23A, RAD23B, RAD23BP1, RAD50, RAD51, RAD51-AS1, RAD51AP1, RAD51AP2, RAD51B, RAD51C, RAD51D, RAD52, RAD54B, RAD54L, RAD54L2, RAD9A, RAD9B, RADIL, RADX, RAE1, RAET1E,
RAET1E-AS1, RAET1G, RAET1K, RAET1L, RAET1M, RAF1, RAF1P1, RAG1, RAG2, RAI1, RAI1-AS1, RAI14, RAI2, RALA, RALB, RALBP1, RALGAPA1, RALGAPA1P1, RALGAPA2, RALGAPB, RALGDS, RALGPS1, RALGPS2, RALY, RALYL,
RAMAC, RAMACL, RAMP1, RAMP2, RAMP2-AS1, RAMP3, RAN, RANBP1, RANBP10, RANBP17, RANBP2, RANBP3, RANBP3-DT, RANBP3L, RANBP6, RANBP9, RANGAP1, RANGRF, RANP9, RAP1A, RAP1B, RAP1GAP, RAP1GAP2, RAP1GAP2-AS1, RAP1GDS1,
RAP2A, RAP2B, RAP2C, RAP2C-AS1, RAP2CP1, RAPGEF1, RAPGEF2, RAPGEF3, RAPGEF4, RAPGEF4-AS1, RAPGEF5, RAPGEF6, RAPGEFL1, RAPH1, RAPSN, RARA, RARA-AS1, RARB, RARG, RARRES1, RARRES2P10, RARRES2P5, RARRES2P6, RARRES2P9, RARS1,
RARS2, RASA1, RASA2, RASA2-IT1, RASA3, RASA4, RASA4B, RASAL1, RASAL2, RASAL2-AS1, RASAL3, RASD1, RASD2, RASEF, RASGEF1A, RASGEF1B, RASGEF1C, RASGRF1, RASGRF1-AS1, RASGRF2, RASGRP1, RASGRP2, RASGRP3, RASGRP4, RASIP1,
RASL10A, RASL10B, RASL11A, RASL11B, RASL12, RASSF1, RASSF1-AS1, RASSF10, RASSF2, RASSF3, RASSF3-AS1, RASSF4, RASSF5, RASSF6, RASSF7, RASSF8, RASSF8-AS1, RASSF9, RAVER1, RAVER2, RAX, RAX2, RB1, RB1-DT, RB1CC1,
RBAK, RBAK-RBAKDN, RBAKDN, RBBP4, RBBP5, RBBP6, RBBP7, RBBP8, RBBP8-AS1, RBBP8NL, RBBP8P1, RBBP8P2, RBBP9, RBCK1, RBFA, RBFADN, RBFOX1, RBFOX2, RBFOX3, RBIS, RBISP6, RBKS, RBL1, RBL2, RBM10,
RBM11, RBM11P1, RBM12, RBM12B, RBM12B-AS1, RBM12B-DT, RBM14, RBM14-RBM4, RBM15, RBM15-AS1, RBM15B, RBM17, RBM18, RBM19, RBM20, RBM22, RBM22P1, RBM22P4, RBM23, RBM24, RBM25, RBM26, RBM26-AS1, RBM27, RBM27-POU4F3,
RBM28, RBM3, RBM33, RBM33-DT, RBM34, RBM38, RBM39, RBM4, RBM41, RBM42, RBM43, RBM44, RBM45, RBM46, RBM46-AS1, RBM47, RBM47-AS1, RBM48, RBM4B, RBM5, RBM5-AS1, RBM6, RBM7, RBM8A, RBMS1,
RBMS2, RBMS3, RBMS3-AS2, RBMS3-AS3, RBMX, RBMX2, RBMX2P1, RBMXL1, RBMXL2, RBMY2JP, RBMY2MP, RBMY2QP, RBMY2SP, RBP1, RBP2, RBP3, RBP4, RBP5, RBP7, RBPJ, RBPJL, RBPMS, RBPMS-AS1, RBPMS2, RBSN,
RBX1, RC3H1, RC3H1-DT, RC3H2, RCAN1, RCAN2, RCAN2-DT, RCAN3, RCBTB1, RCBTB2, RCC1, RCC1L, RCC2, RCC2-AS1, RCCD1, RCE1, RCHY1, RCL1, RCN1, RCN2, RCN3, RCOR1, RCOR2, RCOR3, RCSD1,
RCVRN, RD3, RD3L, RDH10, RDH10-AS1, RDH11, RDH12, RDH13, RDH14, RDH16, RDH5, RDH8, RDM1, RDM1P2, RDM1P5, RDUR, RDX, RDXP1, RDXP3, REC114, REC8, RECK, RECQL, RECQL4, RECQL5,
REDIC1, REELD1, REEP1, REEP2, REEP3, REEP4, REEP5, REEP6, REG1B, REG3G, REG4, REL, REL-DT, RELA, RELB, RELCH, RELL1, RELL2, RELN, RELT, REM1, REM2, REN, RENBP, REP15,
REPIN1, REPIN1-AS1, REPS1, REPS2, RER1, RERE, RERG, RERG-AS1, RERGL, RESF1, RESP18, REST, RET, RETN, RETNLB, RETREG1, RETREG2, RETREG3, RETSAT, REV1, REV3L, REX1BD, REXO1, REXO2, REXO4,
REXO5, RF02164, RFC1, RFC2, RFC3, RFC3P1, RFC4, RFC5, RFESD, RFFL, RFK, RFKP2, RFKP3, RFKP6, RFNG, RFPL2, RFPL3, RFPL3S, RFPL4AP1, RFT1, RFTN1, RFTN2, RFWD3, RFX1, RFX2,
RFX2-AS1, RFX3, RFX4, RFX5, RFX5-AS1, RFX6, RFX7, RFX8, RFXANK, RFXAP, RGCC, RGL1, RGL2, RGL3, RGL4, RGMA, RGMB, RGMB-AS1, RGN, RGP1, RGPD2, RGPD3, RGPD4, RGPD4-DT, RGPD8,
RGR, RGS1, RGS10, RGS11, RGS12, RGS13, RGS14, RGS16, RGS17, RGS18, RGS19, RGS2, RGS20, RGS21, RGS22, RGS3, RGS4, RGS5, RGS5-AS1, RGS6, RGS7, RGS7BP, RGS8, RGS9, RGS9BP,
RGSL1, RHAG, RHBDD1, RHBDD2, RHBDD3, RHBDF1, RHBDF2, RHBDL1, RHBDL2, RHBDL3, RHBG, RHCE, RHCG, RHEB, RHEBL1, RHEX, RHNO1, RHOA, RHOB, RHOBTB1, RHOBTB2, RHOBTB2-AS1, RHOBTB3, RHOC, RHOD,
RHOF, RHOG, RHOH, RHOJ, RHOQ, RHOQ-AS1, RHOT1, RHOT2, RHOU, RHOV, RHOXF1-AS1, RHOXF1P1, RHOXF1P2, RHPN1, RHPN1-AS1, RHPN2, RIBC1, RIBC2, RIC1, RIC3, RIC3-DT, RIC8A, RIC8B, RICTOR, RIDA,
RIDAP1, RIF1, RIGI, RIIAD1, RILP, RILPL1, RILPL2, RIMBP2, RIMKLA, RIMKLB, RIMOC1, RIMS1, RIMS2, RIMS3, RIMS4, RIN1, RIN2, RIN3, RING1, RINL, RINT1, RIOK1, RIOK2, RIOK3, RIOK3P1,
RIOX1, RIOX2, RIPK1, RIPK2, RIPK3, RIPK4, RIPOR1, RIPOR2, RIPOR3, RIPOR3-AS1, RIPPLY2, RIPPLY3, RIT1, RIT2, RITA1, RLBP1, RLF, RLIG1, RLIG1P1, RLIM, RLIMP1, RLIMP2, RLIMP3, RLN1, RLN3,
RMC1, RMDN1, RMDN2, RMDN3, RMI1, RMI2, RMND1, RMND5A, RMND5B, RMP24, RMP24P1, RMP64, RMRP, RMST, RN7SK, RN7SKP1, RN7SKP103, RN7SKP104, RN7SKP107, RN7SKP11, RN7SKP110, RN7SKP114, RN7SKP115, RN7SKP116, RN7SKP117,
RN7SKP118, RN7SKP119, RN7SKP12, RN7SKP125, RN7SKP127, RN7SKP128, RN7SKP129, RN7SKP132, RN7SKP134, RN7SKP135, RN7SKP136, RN7SKP14, RN7SKP140, RN7SKP141, RN7SKP143, RN7SKP145, RN7SKP15, RN7SKP152, RN7SKP153, RN7SKP154, RN7SKP155, RN7SKP156, RN7SKP157, RN7SKP16, RN7SKP160,
RN7SKP161, RN7SKP167, RN7SKP168, RN7SKP169, RN7SKP171, RN7SKP172, RN7SKP174, RN7SKP175, RN7SKP178, RN7SKP179, RN7SKP182, RN7SKP185, RN7SKP187, RN7SKP188, RN7SKP192, RN7SKP193, RN7SKP196, RN7SKP199, RN7SKP2, RN7SKP202, RN7SKP207, RN7SKP209, RN7SKP212, RN7SKP218, RN7SKP219,
RN7SKP22, RN7SKP222, RN7SKP225, RN7SKP226, RN7SKP227, RN7SKP23, RN7SKP231, RN7SKP232, RN7SKP233, RN7SKP234, RN7SKP235, RN7SKP239, RN7SKP24, RN7SKP241, RN7SKP244, RN7SKP247, RN7SKP248, RN7SKP250, RN7SKP253, RN7SKP254, RN7SKP256, RN7SKP258, RN7SKP26, RN7SKP260, RN7SKP261,
RN7SKP263, RN7SKP265, RN7SKP266, RN7SKP27, RN7SKP272, RN7SKP273, RN7SKP275, RN7SKP276, RN7SKP277, RN7SKP278, RN7SKP279, RN7SKP284, RN7SKP286, RN7SKP288, RN7SKP289, RN7SKP29, RN7SKP290, RN7SKP293, RN7SKP297, RN7SKP298, RN7SKP32, RN7SKP33, RN7SKP34, RN7SKP37, RN7SKP39,
RN7SKP40, RN7SKP43, RN7SKP44, RN7SKP46, RN7SKP49, RN7SKP5, RN7SKP50, RN7SKP51, RN7SKP52, RN7SKP53, RN7SKP54, RN7SKP55, RN7SKP56, RN7SKP57, RN7SKP58, RN7SKP59, RN7SKP6, RN7SKP61, RN7SKP62, RN7SKP64, RN7SKP67, RN7SKP68, RN7SKP70, RN7SKP72, RN7SKP73,
RN7SKP76, RN7SKP8, RN7SKP80, RN7SKP82, RN7SKP85, RN7SKP89, RN7SKP9, RN7SKP91, RN7SKP92, RN7SKP94, RN7SKP96, RN7SKP98, RN7SKP99, RN7SL1, RN7SL104P, RN7SL105P, RN7SL108P, RN7SL110P, RN7SL113P, RN7SL116P, RN7SL120P, RN7SL124P, RN7SL126P, RN7SL127P, RN7SL12P,
RN7SL130P, RN7SL132P, RN7SL134P, RN7SL138P, RN7SL140P, RN7SL141P, RN7SL144P, RN7SL145P, RN7SL147P, RN7SL14P, RN7SL150P, RN7SL152P, RN7SL153P, RN7SL154P, RN7SL155P, RN7SL15P, RN7SL160P, RN7SL162P, RN7SL163P, RN7SL164P, RN7SL165P, RN7SL166P, RN7SL167P, RN7SL168P, RN7SL169P,
RN7SL170P, RN7SL172P, RN7SL173P, RN7SL174P, RN7SL176P, RN7SL178P, RN7SL181P, RN7SL182P, RN7SL184P, RN7SL185P, RN7SL187P, RN7SL18P, RN7SL193P, RN7SL196P, RN7SL197P, RN7SL198P, RN7SL2, RN7SL200P, RN7SL202P, RN7SL203P, RN7SL204P, RN7SL205P, RN7SL209P, RN7SL210P, RN7SL211P,
RN7SL214P, RN7SL215P, RN7SL217P, RN7SL218P, RN7SL219P, RN7SL220P, RN7SL221P, RN7SL225P, RN7SL22P, RN7SL230P, RN7SL231P, RN7SL236P, RN7SL23P, RN7SL242P, RN7SL244P, RN7SL246P, RN7SL248P, RN7SL250P, RN7SL253P, RN7SL254P, RN7SL255P, RN7SL258P, RN7SL259P, RN7SL261P, RN7SL263P,
RN7SL265P, RN7SL266P, RN7SL268P, RN7SL269P, RN7SL272P, RN7SL273P, RN7SL274P, RN7SL280P, RN7SL284P, RN7SL288P, RN7SL292P, RN7SL296P, RN7SL299P, RN7SL3, RN7SL300P, RN7SL301P, RN7SL302P, RN7SL303P, RN7SL305P, RN7SL308P, RN7SL309P, RN7SL30P, RN7SL311P, RN7SL314P, RN7SL316P,
RN7SL317P, RN7SL319P, RN7SL320P, RN7SL321P, RN7SL322P, RN7SL326P, RN7SL328P, RN7SL329P, RN7SL32P, RN7SL330P, RN7SL333P, RN7SL334P, RN7SL336P, RN7SL337P, RN7SL33P, RN7SL340P, RN7SL341P, RN7SL342P, RN7SL346P, RN7SL351P, RN7SL352P, RN7SL353P, RN7SL356P, RN7SL357P, RN7SL35P,
RN7SL361P, RN7SL368P, RN7SL369P, RN7SL36P, RN7SL370P, RN7SL371P, RN7SL375P, RN7SL377P, RN7SL380P, RN7SL381P, RN7SL382P, RN7SL383P, RN7SL384P, RN7SL38P, RN7SL390P, RN7SL392P, RN7SL393P, RN7SL394P, RN7SL397P, RN7SL399P, RN7SL39P, RN7SL402P, RN7SL403P, RN7SL405P, RN7SL40P,
RN7SL411P, RN7SL414P, RN7SL415P, RN7SL416P, RN7SL417P, RN7SL419P, RN7SL41P, RN7SL420P, RN7SL429P, RN7SL42P, RN7SL430P, RN7SL432P, RN7SL434P, RN7SL435P, RN7SL43P, RN7SL443P, RN7SL444P, RN7SL445P, RN7SL446P, RN7SL447P, RN7SL448P, RN7SL449P, RN7SL44P, RN7SL451P, RN7SL452P,
RN7SL454P, RN7SL455P, RN7SL456P, RN7SL459P, RN7SL45P, RN7SL460P, RN7SL461P, RN7SL464P, RN7SL465P, RN7SL468P, RN7SL469P, RN7SL470P, RN7SL471P, RN7SL472P, RN7SL473P, RN7SL474P, RN7SL475P, RN7SL477P, RN7SL478P, RN7SL480P, RN7SL481P, RN7SL484P, RN7SL493P, RN7SL495P, RN7SL496P,
RN7SL497P, RN7SL498P, RN7SL499P, RN7SL49P, RN7SL505P, RN7SL509P, RN7SL50P, RN7SL510P, RN7SL513P, RN7SL519P, RN7SL51P, RN7SL520P, RN7SL521P, RN7SL523P, RN7SL524P, RN7SL525P, RN7SL531P, RN7SL535P, RN7SL536P, RN7SL538P, RN7SL541P, RN7SL543P, RN7SL549P, RN7SL551P, RN7SL552P,
RN7SL553P, RN7SL554P, RN7SL555P, RN7SL558P, RN7SL559P, RN7SL55P, RN7SL560P, RN7SL561P, RN7SL563P, RN7SL564P, RN7SL566P, RN7SL567P, RN7SL571P, RN7SL574P, RN7SL575P, RN7SL57P, RN7SL582P, RN7SL583P, RN7SL585P, RN7SL586P, RN7SL587P, RN7SL589P, RN7SL591P, RN7SL592P, RN7SL597P,
RN7SL598P, RN7SL600P, RN7SL604P, RN7SL605P, RN7SL606P, RN7SL608P, RN7SL60P, RN7SL610P, RN7SL614P, RN7SL615P, RN7SL616P, RN7SL618P, RN7SL619P, RN7SL621P, RN7SL622P, RN7SL623P, RN7SL625P, RN7SL628P, RN7SL62P, RN7SL630P, RN7SL633P, RN7SL634P, RN7SL635P, RN7SL636P, RN7SL63P,
RN7SL643P, RN7SL645P, RN7SL646P, RN7SL649P, RN7SL650P, RN7SL652P, RN7SL653P, RN7SL654P, RN7SL657P, RN7SL659P, RN7SL65P, RN7SL660P, RN7SL663P, RN7SL664P, RN7SL665P, RN7SL666P, RN7SL668P, RN7SL66P, RN7SL672P, RN7SL677P, RN7SL678P, RN7SL679P, RN7SL680P, RN7SL683P, RN7SL684P,
RN7SL685P, RN7SL687P, RN7SL688P, RN7SL68P, RN7SL692P, RN7SL693P, RN7SL697P, RN7SL698P, RN7SL69P, RN7SL700P, RN7SL703P, RN7SL704P, RN7SL705P, RN7SL706P, RN7SL708P, RN7SL709P, RN7SL70P, RN7SL716P, RN7SL717P, RN7SL719P, RN7SL720P, RN7SL724P, RN7SL726P, RN7SL728P, RN7SL72P,
RN7SL732P, RN7SL735P, RN7SL736P, RN7SL738P, RN7SL73P, RN7SL740P, RN7SL744P, RN7SL745P, RN7SL748P, RN7SL749P, RN7SL74P, RN7SL752P, RN7SL754P, RN7SL756P, RN7SL757P, RN7SL75P, RN7SL764P, RN7SL766P, RN7SL769P, RN7SL76P, RN7SL771P, RN7SL774P, RN7SL775P, RN7SL776P, RN7SL778P,
RN7SL782P, RN7SL783P, RN7SL784P, RN7SL789P, RN7SL78P, RN7SL793P, RN7SL794P, RN7SL795P, RN7SL79P, RN7SL801P, RN7SL804P, RN7SL807P, RN7SL809P, RN7SL810P, RN7SL811P, RN7SL812P, RN7SL813P, RN7SL815P, RN7SL81P, RN7SL820P, RN7SL822P, RN7SL823P, RN7SL825P, RN7SL826P, RN7SL827P,
RN7SL828P, RN7SL82P, RN7SL831P, RN7SL832P, RN7SL834P, RN7SL835P, RN7SL837P, RN7SL838P, RN7SL83P, RN7SL840P, RN7SL842P, RN7SL845P, RN7SL846P, RN7SL850P, RN7SL851P, RN7SL853P, RN7SL854P, RN7SL856P, RN7SL862P, RN7SL863P, RN7SL865P, RN7SL868P, RN7SL869P, RN7SL87P, RN7SL88P,
RN7SL89P, RN7SL96P, RN7SL97P, RNA5-8SP2, RNA5-8SP4, RNA5-8SP5, RNA5-8SP6, RNA5-8SP7, RNA5S11, RNA5S12, RNA5S13, RNA5S17, RNA5S6, RNA5SP101, RNA5SP103, RNA5SP104, RNA5SP107, RNA5SP109, RNA5SP110, RNA5SP111, RNA5SP112, RNA5SP114, RNA5SP115, RNA5SP116, RNA5SP117,
RNA5SP119, RNA5SP121, RNA5SP122, RNA5SP123, RNA5SP124, RNA5SP126, RNA5SP127, RNA5SP129, RNA5SP130, RNA5SP131, RNA5SP135, RNA5SP136, RNA5SP137, RNA5SP139, RNA5SP140, RNA5SP144, RNA5SP145, RNA5SP146, RNA5SP150, RNA5SP151, RNA5SP152, RNA5SP155, RNA5SP158, RNA5SP160, RNA5SP165,
RNA5SP166, RNA5SP167, RNA5SP169, RNA5SP170, RNA5SP171, RNA5SP173, RNA5SP174, RNA5SP175, RNA5SP177, RNA5SP179, RNA5SP18, RNA5SP180, RNA5SP181, RNA5SP183, RNA5SP184, RNA5SP185, RNA5SP186, RNA5SP189, RNA5SP19, RNA5SP190, RNA5SP191, RNA5SP192, RNA5SP193, RNA5SP194, RNA5SP196,
RNA5SP199, RNA5SP200, RNA5SP201, RNA5SP203, RNA5SP204, RNA5SP205, RNA5SP206, RNA5SP207, RNA5SP208, RNA5SP209, RNA5SP21, RNA5SP210, RNA5SP211, RNA5SP212, RNA5SP213, RNA5SP215, RNA5SP218, RNA5SP22, RNA5SP220, RNA5SP221, RNA5SP222, RNA5SP227, RNA5SP228, RNA5SP229, RNA5SP23,
RNA5SP234, RNA5SP235, RNA5SP236, RNA5SP237, RNA5SP238, RNA5SP239, RNA5SP24, RNA5SP240, RNA5SP241, RNA5SP242, RNA5SP243, RNA5SP244, RNA5SP245, RNA5SP247, RNA5SP248, RNA5SP249, RNA5SP25, RNA5SP252, RNA5SP255, RNA5SP258, RNA5SP259, RNA5SP260, RNA5SP263, RNA5SP265, RNA5SP266,
RNA5SP267, RNA5SP268, RNA5SP270, RNA5SP272, RNA5SP273, RNA5SP274, RNA5SP275, RNA5SP277, RNA5SP278, RNA5SP279, RNA5SP28, RNA5SP280, RNA5SP281, RNA5SP282, RNA5SP283, RNA5SP284, RNA5SP285, RNA5SP286, RNA5SP287, RNA5SP288, RNA5SP291, RNA5SP292, RNA5SP293, RNA5SP294, RNA5SP296
